Gene class: Single cell expression cluster 24: Neutrophils - Innate immunity signal integration
Species: Homo sapiens
Database: Human Protein Atlas

Genes (352):
A3GALT2, ABHD3, ACAP2, ACBD6, ACSL4, ADAM10, ADGRE2, ADGRE3, AGO1, AGO4, AHCTF1, AKAP10, ALKBH4, ALPL, ANKHD1-EIF4EBP3, ANKRD34B, APBB1IP, APOLTP, ARB2A, ARHGAP15, ARHGEF40, ARSG, ASPH, ATF6, ATG16L2,
BAZ1A, BCL6, BICRAL, C10orf105, C3orf62, CAMK1D, CASP4, CASP5, CBL, CCM2, CCNJL, CDC123, CDK5RAP2, CDS2, CEP19, CFLAR, CHUK, CHURC1-FNTB, CLEC18A, CNEP1R1, COP1, CPPED1, CPQ, CR1, CREB5,
CREBBP, CREBRF, CSF2RB, CSF3R, CTBS, CXCR1, CXCR2, CYB5R4, CYTH4, DAAM2, DCP2, DDX59, DECR1, DGCR2, DGLUCY, DHRS13, DICER1, DIP2B, DNTTIP1, DOCK5, DPEP2, DPYD, DYTN, E2F3, EFCAB8,
ENSG00000249141, ENSG00000260861, ENSG00000267561, ENSG00000282804, ENSG00000284956, ENSG00000285708, ENSG00000288681, ENSG00000290183, ENTPD1, EXTL3, FAM174B, FAM194C, FBXL13, FBXO38, FCGR2A, FKBP5, FLOT2, FRAT2, FYB1, GLE1, GLT1D1, GPR107, GPR27, GRB10, GSK3B,
HAL, HIPK3, HPSE, HRH2, HROB, HS2ST1, HSD17B11, HSDL2, HSPBAP1, HYCC2, IFITM2, IFNAR1, IGF2R, IL13RA1, IL1R1, IL1RAP, IL4R, IP6K1, IQGAP1, IRAK4, IRF2, IRF2BPL, ITM2B, JAK3, JAML,
KAT6A, KAT8, KCNJ15, KDM2A, KIAA0825, KIF27, KLF14, KLHL2, KMT2D, KPNB1, KREMEN1, LASP1NB, LCOR, LILRB3, LINC02218, LPIN2, LRP10, LRRK2, LY75-CD302, LYN, MAB21L3, MAML3, MAP2K4, MAP3K1, MAP3K3,
MAP3K5, MARCHF7, MARK2, MBNL1, MCTP2, MED13L, MICAL2, MINDY4B, MKLN1, MKNK1, MME, MMP25, MPPE1, MPZL1, MSL1, MYO1F, NATD1, NBPF26, NCF2, NCOA1, NDEL1, NEK7, NFAM1, NFYC, NHLH1,
NIBAN1, NLRP6, NOTCH1, NOTCH2, NPEPPS, NRBF2, NRDC, NSFL1C, NSUN7, NT5C2, NUDT5, NUMB, OOSP3, ORC2, OSBPL11, OSBPL8, P2RY13, PABPC1L, PACSIN2, PAN3, PANK2, PARP4, PARP9, PCNX1, PGS1,
PHC2, PHF12, PHF21A, PIAS2, PICALM, PIGB, PIK3CD, PKN2, PLB1, PPCDC, PPM1F, PPP4R1, PREX1, PRKCB, PROK2, PTPRJ, PXN, R3HDM4, RAF1, RALGAPA2, RASSF3, RBM47, RC3H1, REM2, REPS2,
RESF1, RICTOR, RIPOR2, RNASEL, RNF13, RNF146, RNF149, RNF175, RNF2, RNF24, RPA2, RPRD1A, RPS6KA3, RRM2B, RSBN1L, S1PR4, SAP30L, SART1, SBF2, SCLT1, SEC61A2, SELPLG, SEMA4D, SH2D3C, SH3GLB1,
SHISA5, SHKBP1, SIGLEC9, SIPA1L2, SIRPB2, SLC11A1, SLC12A6, SLC12A9, SLC15A4, SLC25A37, SLC26A8, SLC35E3, SLC36A1, SLC44A2, SLC6A6, SLC8A1, SLC9D1, SLCO3A1, SLF1, SMAP2, SMCHD1, SNX10, SNX13, SORL1, SP1,
SPAST, SPG11, SPOPL, SRPK1, SRPK2, SSH2, ST3GAL2, ST8SIA4, STAG1, STAT5B, STK3, STX7, STXBP3, SUPT20H, TAAR1, TBC1D1, TBC1D14, TBL1X, TBXAS1, TCP11L2, TECPR2, TFEB, TGFA, THOC5, TLR1,
TLR5, TLR6, TLR8, TMCC1, TMED8, TNFRSF1A, TPK1, TPST1, TREML2, TRIM25, TTC1, TUT7, UBA3, UBE2R2, UBR2, UBXN2B, UIMC1, UPF1, USB1, USP15, USP32, VAPA, VCPKMT, VMP1, VNN2,
VPS8, VPS9D1, WASF2, WIPF1, WLS, WWC3, WWP2, XPO6, XRN2, YIPF4, YPEL3, ZBTB34, ZDHHC20, ZNF148, ZNF18, ZNF200, ZNF230, ZNF254, ZNF319, ZNF33A, ZNF438, ZNF552, ZNF586, ZNF592, ZNF608,
ZNF641, ZNF746
